LHX4 (LIM homeobox 4)
Homo sapiens, ChEA3 tissue library, retina

Content: genes co-expressed with the factor in samples of this tissue

Co-expressed genes (299):
CCNG2, PIK3R1, GSE1, TRIM9, RALGPS2, CELF6, CCDC181, ZNF488, RHOT1, SRRM4, LEMD1, RBM6, PPP1R21, H3-3B, ARL5C, TFAMP1, YTHDC1, MMD2, DCAF8, MPPED2, NEUROD4, ZBTB18, KCNK3, NLK, VXN,
SMIM13, MRLN, RCBTB1, GS1-304P7.1, KMT2E, CXXC4, CERKL, CHRNB4, ZNF491, NEUROD1, PRICKLE2, PSIP1, RHBDL3, OTX2, EPC1, VEZF1, RXRG, GRAMD1C, CLK4, KDM5B, FABP7, PRDM1, KDM3A, SUPT7L, KCTD6,
CNGA3, RSRC2, RCOR3, AF196972.4, RIMBP2, SCN3B, ZNF30, ARL6, TAFA4, ZNF318, KMT5B, COX20, MEIS2, BCLAF1, USP49, KLHDC8A, JMY, DNMT3A, UBXN4, LRRC37B, TCAF1, MSL2, ANKRD33B, ZSCAN26, PUM2,
FAM184A, NIPAL2, STXBP5L, GLCCI1, C9orf72, SLC26A10P, EML1, GS1-304P7.2, CILK1, GRM6, FBXO11, ZNF326, LGALS9DP, SF3B1, RASGEF1B, ZNF721, SEMA5B, CADPS, UBXN7, SMC3, NREP, NSG2, ZNF253, GPM6A, RPL12P30,
CLASP2, VPS36, ZNF83, RPL18P11, HMGN1, SLC25A27, ARMC8, ZSCAN12, BTBD8, BTAF1, GPBP1, DCTN4, IGDCC4, PAPOLG, SLC6A17, AGO4, TMEM132B, LMAN1L, LATS1, GTF2I, MATR3, CEP95, HMGB3P13, DCUN1D3, FGF17,
PHC1, ATF7IP, PCBP4, ARHGEF25, BACH2, EPC2, IRX6, CDHR1, SECISBP2, SYTL4, CMTR1, ZFP37, TET3, AC005777.3, RP11-379K17.5, MRPS31P5, IGSF9, CECR2, NRCAM, INHBB, ASIC4, MTERF2, AC005017.2, SPATA46, PDC,
COMMD3, OGA, FAM219B, MAP4K3, CLK1, CRACD, PRKAR2B, EFCAB7, GRIK3, GPR62, B3GAT2, SYNDIG1, PDIK1L, ARHGEF7, LYSMD1, ZNF502, TRPC7, GNGT2, EGFLAM, EPB41L5, AKAP7, ZBED5, BTG1, KLHDC2, EMSY,
FAM161A, MARCHF8, UNCX, RBM33, NR2C1, ZNF510, INSM1, TBC1D24, RFPL3S, MTERF4, BHLHE22, CNOT6L, TTC3, SETD5, MACO1, RSPO2, ZNF251, ORMDL1, BMAL1, TADA1, RICTOR, MARCHF1, EIF4A2, ZNF638, ARID4A,
NINL, DNALI1, PHF2, ZNF879, CADM3, RP4-669P10.19, ZNF776, DDHD2, KPNA1, SLC12A6, ARK2C, CTC-523E23.9, NPS, AMER2, TCP10L3, RBBP6, PIAS1, B3GLCT, ZNF654, TOP2B, FAN1, TRIM52, USPL1, IQCB1, MSI1,
RBM8A, EPB41, UBA3, CCDC82, GDAP1, ZNF197, TRAK2, ZDHHC17, ATP2B1, RLF, DACH1, PRPSAP2, RP11-213G2.3, AFTPH, SCARB2, RP4-665N4.4, NCAM1, RAD21, HMGN2, ARID4B, ZSWIM5, PCF11, ARB2A, RASA4, C2CD5,
MED13L, NKAPD1, PRP4K, EEF2K, CDADC1, CADM1, NOL4, ZMYM5, CTC1, CSRNP2, CH17-258A22.4, RP11-540B6.3, CDK5R1, LGI4, CH17-472G23.4, RP11-339B21.8, SALL3, TMEM151B, DDX17, RP11-143N13.4, HNRNPC, EPHA3, CDCA3, CBFA2T3, STAT4,
TRIB2, SEMA6D, ZHX1, PLCL2, CAMKK1, GTF2IRD2B, SPIN3, PLD4, SRSF5, KAT2B, AASDH, SLC40A1, ANKZF1, RND2, FNBP4, CELF3, PRKACB, TLE3, EML4, EPHA8, TRIM44, DMTF1, MLLT10, NCKAP5
